outer membrane
Bos taurus, Gene Ontology annotations

The external membrane of Gram-negative bacteria or certain organelles such as mitochondria and chloroplasts; freely permeable to most ions and metabolites.

Identifier: GO:0019867
Parent terms: is a membrane
Child terms with annotated genes: organelle outer membrane (177)
Aspect: cellular component
Evidence codes: IEA electronic annotation

Genes annotated directly (1):
- SAMM50 (SAMM50 sorting and assembly machinery component): located in, IEA

Further genes annotated to more specific terms (176):
A0A3Q1LRT3 A0A3Q1LWN7 A0A3Q1M7N8 A0A3Q1MAH7 A0A3Q1MFK5 A0A3Q1MR62 A0A3Q1N2B6 A0AAA9SJ06 A0AAA9TR27 A0ABI0NSY0 ACSL1 ACSL5 ACSL6 AGPAT4 AIFM2 ANGEL1 ARMC1 ARMC10 ARMC12 ARMCX3 ATAD1 ATF2 BAK1 BAX BCL2
BCL2A1 BCL2L1 BCL2L10 BCL2L2 BID BNIP3 BNIP3L CHDH CISD1 CISD2 CLMN CNR1 COASY COX14 CPT1A CPT1B CPTP CYB5D2 CYB5R3 DELE1 DHCR7 DMPK DNAJC11 DNM1L EXD2
F1MV39 FATE1 FBXL4 FIS1 FOXO3 FUNDC1 FUNDC2 G1K1D0 GCK GDAP1 GK GK2 GPAM GRK2 HADHB HAX1 HK1 HK2 HK3 HKDC1 ITPRIP KASH5 KMO LETMD1 LOC107132671
LOC507201 LOC615045 LRRK2 LTC4S MAOA MAOB MAPKAP1 MARCHF5 MAVS MFF MFN1 MFN2 MGARP MGST1 MGST3 MIEF1 MIEF2 MIGA1 MIGA2 MSTO1 MTARC2 MTCH2 MTFR1L MTOR MTX1
MTX2 MTX3 MUL1 MYOC NAV3 NEU4 NLRX1 NME4 NUTF2 PDE2A PGAM5 PGRMC1 PGRMC2 PI4KB PLD6 PPP1R15A PPTC7 PRKN PRNP PTGS2 PTRH2 QTRT1 QTRT2 RETSAT RHOT1
RHOT2 RMDN3 RPS6KB1 RSAD2 RTN4IP1 SARM1 SFXN2 SH3GLB1 SIGMAR1 SLC22A3 SLC25A46 SLC25A47 SLC44A1 SLC44A2 SLC8A3 SNN SOX10 SPATA18 SPATA19 SPIRE1 STAR STARD7 STING1 SYNE1 SYNE2
SYNE3 SYNE4 SYNJ2BP TAFAZZIN TIGAR TMEM53 TOMM20 TOMM20L TOMM22 TOMM34 TOMM40 TOMM40L TOMM5 TOMM6 TOMM7 TRABD TRAF3IP3 UBB UBC UFL1 VAT1 VDAC1 VDAC2 VDAC3 VPS13A
ZNFX1
